Compounds and their targets, DrugCentral
Organism: Pseudomonas aeruginosa (strain ATCC 15692 / DSM 22644 / CIP 104116 / JCM 14847 / LMG 12228 / 1C / PRS 101 / PAO1)

acetazolamide: Carbonic anhydrase (Q9HVB9; pKi 7.12; enzyme)
cefiderocol: Peptidoglycan D,D-transpeptidase FtsI (ftsI; inhibitor; mechanism of action; pIC50 7.22; enzyme)
